Organism: Homo sapiens
Source: Enrichr library Rummagene signatures
Set type: gene sets mined from supplementary tables of open-access papers
Resource: https://rummagene.com/

Labelled up (33):
- ALDOA (aldolase, fructose-bisphosphate A)
- AP2S1 (adaptor related protein complex 2 subunit sigma 1)
- ARPC4 (actin related protein 2/3 complex subunit 4)
- ATF6B (activating transcription factor 6 beta)
- BABAM1 (BRISC and BRCA1 A complex member 1)
- BAG6 (BAG cochaperone 6)
- BANF1 (barrier to autointegration nuclear assembly factor 1)
- CCT7 (chaperonin containing TCP1 subunit 7)
- CUTC (cutC copper transporter)
- ERH (ERH mRNA splicing and mitosis factor)
- GTF2A2 (general transcription factor IIA subunit 2)
- HIF1AN (hypoxia inducible factor 1 subunit alpha inhibitor)
- HNRNPH1 (heterogeneous nuclear ribonucleoprotein H1)
- ITM2C (integral membrane protein 2C)
- LMAN2 (lectin, mannose binding 2)
- LYPLA2 (lysophospholipase 2)
- MRPL52 (mitochondrial ribosomal protein L52)
- MRPS18A (mitochondrial ribosomal protein S18A)
- PSMC4 (proteasome 26S subunit, ATPase 4)
- PUF60 (poly(U) binding splicing factor 60)
- RFXANK (regulatory factor X associated ankyrin containing protein)
- RING1 (ring finger protein 1)
- RPS3A (ribosomal protein S3A)
- RSU1 (Ras suppressor protein 1)
- SDF2 (stromal cell derived factor 2)
- SF3B3 (splicing factor 3b subunit 3)
- SF3B4 (splicing factor 3b subunit 4)
- SRSF6 (serine and arginine rich splicing factor 6)
- TBC1D17 (TBC1 domain family member 17)
- TBCC (tubulin folding cofactor C)
- TRAPPC1 (trafficking protein particle complex subunit 1)
- TUFM (Tu translation elongation factor, mitochondrial)
- WFDC2 (WAP four-disulfide core domain 2)

Gene set: PMC5955399-oncotarget-09-23274-s007.xlsx-up In 1vALL-ELK1 Transcription Factor Binding Site P 1 4E-3
Study: PMC5955399
